# Ammonium Channel Activity (GO:0008519)

Organism: Homo sapiens
Source: Enrichr library GO Molecular Function 2026
Set type: genes annotated to a Gene Ontology molecular function
Resource: http://www.geneontology.org/

Genes (9):
- AQP1 (aquaporin 1 (Colton blood group))
- AQP6 (aquaporin 6)
- AQP8 (aquaporin 8)
- RHAG (Rh associated glycoprotein)
- RHBG (Rh family B glycoprotein)
- RHCE (Rh blood group CcEe antigens)
- RHCG (Rh family C glycoprotein)
- RHD (Rh blood group D antigen)
- SLC12A2 (solute carrier family 12 member 2)
